# stomach neoplasms

Organism: Homo sapiens
Source: Harmonizome dataset GAD Gene-Disease Associations
Set type: disease
Association: gene-disease associations curated from genetic association studies
Measurement: genetic association by data aggregation from genome-wide association and other genetic association studies

Genes (110):
A4GNT, ABCB1, ACE, ADH1B, ADH1C, ALDH2, APEX1, BRCA1, CCL5, CCND1, CCR2, CD14, CDH1, CDKN2A, CHD1, CHEK2, COMT, CPXCR1, CXCL8, CYBA, CYP17A1, CYP19A1, CYP1A1, CYP1B1, CYP2D6,
CYP2E1, DNMT1, DNMT3A, ECE1, EPHX1, ERCC1, ERCC2, ERCC5, EXO1, FAS, FASLG, GJB2, GPX3, GSTA1, GSTM1, GSTO2, GSTP1, GSTT1, HAVCR2, HIF1A, HMOX1, HSD17B1, HSPA1B, IGF1R, IGF2,
IGFBP1, IGFBP3, IL10, IL1B, IL1RN, IL2, IL23R, IL4, IL6, INS, KIT, KLF6, KRAS, LY96, MBL2, MDM2, MIR146A, MIR27A, MLH1, MTHFR, MTRR, MUC1, MUC2, MUC6, MYCL,
NAT2, NFKB1, NOD2, NOS2, OGG1, PLCE1, POLB, PRKAA1, PSCA, PTGS1, PTGS2, SERPINE1, SHBG, SLC23A1, SLC23A2, SMAD4, SULT1A1, TGFB1, TH, TIMP2, TLR2, TLR4, TLR9, TNF, TP53,
TP73, TXNRD2, TYMS, VCAN, VEGFA, XRCC1, XRCC3, XRCC4, ZBTB20, ZNF202
